GO term: G protein-coupled receptor catabolic process
Species: Homo sapiens
Database: Gene Ontology annotations
Description: The chemical reactions and pathways resulting in the breakdown of a G protein-coupled receptor.
Identifier: GO:1990172
Synonyms: G-protein coupled receptor catabolic process
Parent terms: is a receptor catabolic process; is a negative regulation of G protein-coupled receptor signaling pathway
Aspect: biological process
Evidence codes: IEA electronic annotation; IMP mutant phenotype; IPI physical interaction

Genes annotated directly (2):
- BECN2 (beclin 2): acts upstream of or within, IPI with GPRASP1 PMID:23954414 | involved in, IMP PMID:23954414; IEA
- GPRASP1 (G protein-coupled receptor associated sorting protein 1): acts upstream of or within, IPI with BECN2 PMID:23954414 | involved in, IMP PMID:23954414
